microRNA set: pseudopodium organization (GO:0031268)
Species: Homo sapiens
Database: miEAA, GO Annotations indirect mature

microRNAs (22):
hsa-miR-8070, hsa-miR-4761-3p, hsa-miR-3689a-5p, hsa-miR-3138, hsa-miR-8071, hsa-miR-577, hsa-miR-4632-5p, hsa-miR-6879-5p, hsa-miR-4520-3p, hsa-miR-4436b-3p, hsa-miR-6862-5p, hsa-miR-548m, hsa-miR-4253, hsa-miR-4678, hsa-miR-758-3p, hsa-miR-3689b-5p, hsa-miR-6735-5p, hsa-miR-202-3p, hsa-miR-3689f, hsa-miR-583, hsa-miR-7843-5p, hsa-miR-3689e
